# Glial cell missing transcription factors (GCM)

Organism: Drosophila melanogaster
Source: FlyBase gene groups

Members (2):
- gcm (glial cells missing)
- gcm2 (gcm2)

Identifier: FBgg0000765
Parent terms: subgroup of Transcription factors (TFS)
